# Chondromyxoid Fibroma

Organism: Homo sapiens
Source: Harmonizome dataset DisGeNET Gene-Disease Associations
Set type: disease
Association: gene-disease associations curated from genetic association studies
Measurement: genetic association by data aggregation from genome-wide association and other genetic association studies

Genes (13):
- TGFB1 (transforming growth factor beta 1)
- CDKN2A (cyclin dependent kinase inhibitor 2A)
- ALCAM (activated leukocyte cell adhesion molecule)
- CCND1 (cyclin D1)
- COL4A2 (collagen type IV alpha 2 chain)
- H3-3A (H3.3 histone A)
- FGF23 (fibroblast growth factor 23)
- VCAN (versican)
- H3-3B (H3.3 histone B)
- COL12A1 (collagen type XII alpha 1 chain)
- S100A1 (S100 calcium binding protein A1)
- GRM1 (glutamate metabotropic receptor 1)
- S100B (S100 calcium binding protein B)

Link: https://www.disgenet.org/browser/0/1/0/C0585473
